Organism: Homo sapiens
Source: Rat Genome Database disease ontology annotations
Evidence codes: IAGP association of genotype and phenotype

Genes annotated directly (1):
- POLD3 (DNA polymerase delta 3, accessory subunit): IAGP from ClinVar; IAGP from OMIM; IAGP from ClinVar PMID:25741868

Disease: immunodeficiency 122
A T cell, B cell, and NK cell deficiency that is characterized by early-infantile onset of recurrent viral and bacterial infections of the respiratory tract and skin and that has material basis in homozygous mutation in the POLD3 gene on chromosome 11q13.
Identifier: DOID:0061088
Synonyms: IMD122; POLD3-RELATED DISORDER
Parent terms: is a autosomal recessive disease; is a T cell, B cell, and NK cell deficiency
